Kinase: LIMK1 (LIM domain kinase 1)
Organism: Homo sapiens
Source: KEA3, PhosD.All library
Content: substrates predicted by PhosD

Predicted substrates (29):
ROCK1, RPS6KA1, PRKCZ, BRAF, GRK5, TESK1, PAK2, MAPK14, PAK1, CDC42BPA, LIMK1, LIMK2, EGFR, MAP3K3, PAK4, CFL1, CSRP3, CFL2, SRC, MAPK6, LATS1, CDK2, PRKACA, MAPKAPK2, HUNK,
BMPR2, NRK, ERBB4, SRPK1
